Transcription factor: HES6 (hes family bHLH transcription factor 6)
Species: Homo sapiens
Database: ChEA3, Enrichr query co-occurrence library
Content: the 300 genes that most often appear with the factor in gene lists submitted for enrichment analysis

Co-occurring genes (297):
BHLHE40, NCOA3, ITM2C, AURKB, DDIT4, EGR1, LRIG1, FOS, CDKN1A, RRM2, CKB, HOOK2, ID3, ID2, TXNIP, DDR2, MARCKSL1, GDF15, GADD45G, ID1, DUSP6, INSIG1, IGFBP2, CKS2, CDC20,
FZD9, PTP4A3, HOOK1, JUN, BIRC5, STMN1, SOX4, MLF2, FABP5P1, SERPINE2, TOP2A, FADS1, DNPEP, PRNP, RGS2, CCND1, DPYSL2, SOAT2, DUSP12, MYC, CHEK2, NDRG1, ABCB1, FANCA, CSTB,
H1-2, TUBB2B, FASN, APOE, CDK1, LGALS1, SQLE, BTG2, HSPB1, SGK1, MRPS12, CXCR4, LMNB1, PDPK1, ATP1B1, TK1, MDK, TUBB2A, H2AX, TUBA1A, NPPC, JUNB, PXDN, ENC1, UBE2C,
CTDSP2, H2AZ1, MCM6, HMGB2, IFITM3, ATF3, PTTG1, CENPF, PSAT1, CITED2, IGFBP5, VIM, MKI67, HMGCS1, SOCS2, CELSR1, PBK, SLC7A5, PHLDA1, CCNB1, IGFBP4, SERPINB8, H1-0, NREP, LDHA,
CCNA2, CSRP2, TSC22D1, UCP2, CA2, ASF1B, SMIM29, SLC25A21, MCM7, LY6E, ADM, CRIP2, UBE2T, CXXC1, NEURL1, NHERF1, MYB, JUND, S100A9, TUBA1B, FN1, FGFR3, TUBA4A, SREBF1, GINS2,
S100A10, CCND2, CDKN3, KRT8, E2F2, TUBB3, VSIG2, ARL4C, S100A6, SACK1D, AURKA, FSCN1, MT2A, NUSAP1, PCDHB16, CLU, JPT1, GADD45B, LFNG, FDFT1, RGS16, PLPPR3, CDKN1C, SOX11, ISG15,
SDF2L1, CCN2, IGFBP3, INSM1, GC, FHL2, MCM10, TUBB4B, ELOVL6, ALDOC, SLC16A3, TSC22D3, PHGDH, MSMO1, TM7SF2, CXCL12, THBS1, DDOST, SLC29A1, KRT18, MAD2L1, IDH2, IER3, SLC2A1, MAFB,
PKN1, RHOB, UHRF1, RAMP1, ZFP36, SLC22A5, PRC1, TFRC, PLK1, CD24, CDT1, EZH2, FKBP5, FADS2, CDCA8, SLC38A1, MRPS7, SELENOP, TSPO, KLF4, LGALS3, LGALSL, MTHFD2, CCNB2, PMEPA1,
CDCA3, CKS1B, GAPDH, IRS2, ASNS, MCM3, TINAGL1, CNRIP1, CXCL10, COTL1, ASPM, PCNA, DLEC1, MRPL41, TPM1, HJURP, GATD3, BTG1, DTL, CD9, ANXA2, KPNA2, ZFP36L1, HMGA1, KIF11,
CXXC5, MCM4, IDH1, CEBPB, PAFAH1B3, GADD45A, PIMREG, TNFRSF12A, NEK2, EPRS1, TYMS, TESC, GPC1, TST, RACGAP1, DHCR7, CDCA7, SQSTM1, CDH2, TPX2, CDCA5, HSPA8, DLGAP5, HHAT, MGLL,
TRIB3, LMO4, TGFBI, SPINT2, FOXM1, DLL1, DHRS3, CD74, HMMR, IDI1, FEN1, SBK1, EPHX1, CEBPA, FLNB, CCN1, LRP8, TMEM97, NFIB, SDC1, XBP1P1, ARID4A, COL18A1, CAMK2N1, SDC4,
PSMA7, PLPP3, CORO1A, HMGCR, MYBL2, NNAT, CST3, GSN, TMEM158, NDRG2, ASS1, FDPS, FZR1, DUSP5, KIF2C, ADAMTS1, GNPDA1, TAGLN2, ADGRG1, ANGPTL4, LPIN1, COLEC11
